Organism: Homo sapiens
Source: Orphanet rare diseases and associated genes

Associated genes (3):
- FOXC1 (forkhead box C1): disease-causing germline mutation(s), PMID:19279310 PMID:27124303
- TRIM44 (TRIM family member 44): disease-causing germline mutation(s) (gain of function), PMID:26394807
- PAX6 (paired box 6): disease-causing germline mutation(s) (loss of function), PMID:20301534 PMID:9138149

Disease: Isolated aniridia
Isolated aniridia is a congenital bilateral ocular malformation characterized by the complete or partial absence of the iris.
Identifier: ORPHA:250923
Parent terms: is a Anterior segment developmental anomaly without extraocular manifestations; is a Syndromic genetic cataract; is a Syndromic cataract
